# abnormal coat appearance

Organism: Mus musculus
Source: Mouse Genome Informatics, Mammalian Phenotype annotations of single-gene genotypes
Further genes annotated only to more specific terms: 908

anomaly in the visual aspect of the coat or hair

Genes whose perturbation gives this phenotype (172):
- a: a<5mnu>/a<5mnu> PMID:1896452; a<t-41J>/a<t-41J>; a<t-43J>/a<t-43J>
- Acsm2 (acyl-CoA synthetase medium-chain family member 2): Acsm2<tm1.1(KOMP)Vlcg>/Acsm2<tm1.1(KOMP)Vlcg>
- Al: Al/Al
- Anapc13: Anapc13<tm2b(EUCOMM)Wtsi>/Anapc13<+>
- Ap1ar: Ap1ar<tm2b(EUCOMM)Hmgu>/Ap1ar<tm2b(EUCOMM)Hmgu>
- Ap4e1: Ap4e1<em1(IMPC)Bay>/Ap4e1<+>; Ap4e1<em1(IMPC)Bay>/Ap4e1<em1(IMPC)Bay>
- Apeh: Apeh<tm2b(EUCOMM)Hmgu>/Apeh<tm2b(EUCOMM)Hmgu>
- Aph1a: Aph1a<tm1b(KOMP)Mbp>/Aph1a<+>
- Aprt: Aprt<tm1Dwm>/Aprt<tm1Dwm> PMID:8864750
- Aqp2: Aqp2<tm1(cre)Blyg>/Aqp2<tm1(cre)Blyg> PMID:17229678
- Arhgef33: Arhgef33<em1(IMPC)Tcp>/Arhgef33<em1(IMPC)Tcp>
- Ash1l: Ash1l<tm2b(EUCOMM)Hmgu>/Ash1l<+>
- Ash2l: Ash2l<tm1b(EUCOMM)Wtsi>/Ash2l<+>
- Asprv1: Asprv1<tm1Tmts>/Asprv1<tm1Tmts> PMID:16837463
- Atp2b3: Atp2b3<em1(IMPC)J>/Y; Atp2b3<em1(IMPC)J>/Atp2b3<em1(IMPC)J>
- Atp7a: Atp7a<+>/Atp7a<Mo-5J>
- Banf1: Banf1<em1(IMPC)J>/Banf1<+>
- Bckdk (branched chain ketoacid dehydrogenase kinase): Bckdk<Gt(VICT48)710Lex>/Bckdk<Gt(VICT48)710Lex> PMID:16875466
- Bhrd: Bhrd/Bhrd<+>; Bhrd/Y
- Cabp1: Cabp1<tm1b(EUCOMM)Wtsi>/Cabp1<tm1b(EUCOMM)Wtsi>
- calre: calre/calre
- Cbs: Cbs<tm1Unc>/Cbs<tm1Unc> PMID:15386278
- Cdhr3: Cdhr3<em1(IMPC)Wtsi>/Cdhr3<em1(IMPC)Wtsi>
- Celsr1: Celsr1<ctb-2J>/Celsr1<ctb-2J>; Celsr1<ctb>/Celsr1<ctb>
- Cep19: Cep19<tm1b(EUCOMM)Hmgu>/Cep19<tm1b(EUCOMM)Hmgu>
- Cidea: Cidea<tm1Pli>/Cidea<tm1Pli> PMID:24636991
- Clps: Clps<tm1Lowe>/Clps<tm1Lowe> PMID:11751900
- cls: cls/cls
- Cluh: Cluh<em1(IMPC)Ccpcz>/Cluh<+>
- Cm: Cm/+ PMID:7283170
- cpy: cpy/cpy
- crhx: crhx/crhx PMID:5556510
- Ctnnb1 (catenin beta 1): Ctnnb1<tm1(Nfkbia)Rsu>/Ctnnb1<+> PMID:11585809
- Ctsl: Ctsl<tm1Alpk>/Ctsl<tm1Alpk> PMID:15154914
- Dbn1: Dbn1<em1(IMPC)Bay>/Dbn1<em1(IMPC)Bay>
- Ddx39a (DEAD box helicase 39a): Ddx39a<tm1b(KOMP)Wtsi>/Ddx39a<+>
- Ddx55: Ddx55<tm1a(EUCOMM)Wtsi>/Ddx55<+>
- Dnah1 (dynein, axonemal, heavy chain 1): Dnah1<tm1b(EUCOMM)Hmgu>/Dnah1<tm1b(EUCOMM)Hmgu>
- Dop1b (DOP1 leucine zipper like protein B): Dop1b<tm1a(EUCOMM)Wtsi>/Dop1b<tm1a(EUCOMM)Wtsi>
- Dsg1b: Dsg1b<tm1a(KOMP)Wtsi>/Dsg1b<tm1a(KOMP)Wtsi>
- Dsg2: Dsg2<tm1b(EUCOMM)Wtsi>/Dsg2<tm1b(EUCOMM)Wtsi>
- Dsg4: Dsg4<lah>/Dsg4<lah> PMID:8752833; Dsg4<tbird>/Dsg4<tbird>
- Eda: Eda<Ta>/Y PMID:13103353; Eda<Ta>/Eda<+> PMID:13103353; Eda<Ta-By>/Eda<+>
- Edar: Edar<dl>/Edar<dl> PMID:5361555; Edar<Dl-slk>/Edar<+> PMID:544312; Edar<dl-J>/Edar<dl-J> PMID:9799834; 1 more
- Edaradd: Edaradd<cr-2Btlr>/Edaradd<cr-2Btlr>
- Efemp1: Efemp1<tm2Lmar>/Efemp1<tm2Lmar> PMID:17872905
- Egfr: Egfr<tm1Mag>/Egfr<tm1Mag> PMID:7618084
- Elovl3: Elovl3<burf>/Elovl3<burf>
- Erg: Erg<em1(IMPC)Bay>/Erg<+>
- Fa2h: Fa2h<tm1Meck>/Fa2h<tm1Meck> PMID:21628453
- Fam167a (family with sequence similarity 167, member A): Fam167a<em1(IMPC)Ccpcz>/Fam167a<em1(IMPC)Ccpcz>
- Far2: Far2<tm2b(KOMP)Wtsi>/Far2<tm2b(KOMP)Wtsi>
- Fastkd2 (FAST kinase domains 2): Fastkd2<tm1b(EUCOMM)Wtsi>/Fastkd2<tm1b(EUCOMM)Wtsi>
- fd: fd/fd; fd<2J>/fd<2J>
- Fgf12: Fgf12<tm1b(KOMP)Wtsi>/Fgf12<tm1b(KOMP)Wtsi>
- Fgf7: Fgf7<tm1Efu>/Fgf7<tm1Efu> PMID:8566750
- Foxe1 (forkhead box E1): Foxe1<tm1Rdl>/Foxe1<tm1Rdl> PMID:15367491
- Foxj3: Foxj3<tm1b(EUCOMM)Wtsi>/Foxj3<+>
- Foxq1: Foxq1<sa>/Foxq1<sa>; Foxq1<sa-e1>/Foxq1<sa-e1> PMID:11309849
- Frl: Frl<b>/Frl<b> PMID:6863894; Frl<c>/Frl<c> PMID:6863894
- Fzd6: Fzd6<rst>/Fzd6<rst>
- Ggt1: Ggt1<enu1>/Ggt1<enu1> PMID:9139708
- Gnas: Gnas<Oedsml>/Gnas<+> PMID:11001929
- gnd: gnd/gnd PMID:1634998
- Gpr150 (G protein-coupled receptor 150): Gpr150<em1(IMPC)J>/Gpr150<em1(IMPC)J>
- Gpr173: Gpr173<em1(IMPC)Bay>/Y
- Gs: Gs/Gs<+> PMID:2055107; Gs/Gs; Gs/Y
- Gsdma3: Gsdma3<Rco2>/Gsdma3<+> PMID:15475261; Gsdma3<Re-Den>/Gsdma3<Re-Den> PMID:15475261; Gsdma3<Ae>/Gsdma3<Ae> PMID:22155111; 1 more
- Gsto1: Gsto1<em1(IMPC)J>/Gsto1<em1(IMPC)J>
- Hoxb8: Hoxb8<tm1Mrc>/Hoxb8<tm1Mrc> PMID:11779477; Hoxb8<tm1.1Mrc>/Hoxb8<tm1.1Mrc> PMID:11779477
- Hoxc13: Hoxc13<N>/Hoxc13<+>
- Hr: Hr<ba>/Hr<ba>; Hr<N>/Hr<+> PMID:6863894; Hr<N>/Hr<hr> PMID:6863894
- htd: htd/htd
- Hyal3: Hyal3<tm1.1(KOMP)Vlcg>/Hyal3<tm1.1(KOMP)Vlcg>
- Ighmbp2: Ighmbp2<em1Cll>/Ighmbp2<em1Cll> PMID:34726235
- Il2rb: Il2rb<tm1b(EUCOMM)Hmgu>/Il2rb<tm1b(EUCOMM)Hmgu>
- Irag2: Irag2<tm1b(EUCOMM)Wtsi>/Irag2<tm1b(EUCOMM)Wtsi>
- Irgm2: Irgm2<em1(IMPC)J>/Irgm2<em1(IMPC)J>
- jd: jd/jd
- Kcnn2: Kcnn2<m1Btlr>/Kcnn2<m1Btlr>
- Krt31: Krt31<tm1e(KOMP)Wtsi>/Krt31<tm1e(KOMP)Wtsi>
- Krt71: Krt71<Ca-d>/Krt71<Ca-d>; Krt71<Ca-d>/Krt71<+>; Krt71<Ca-7J>/Krt71<Ca-7J>; 8 more
- Krt76: Krt76<tm1a(KOMP)Wtsi>/Krt76<+> PMID:24721909; Krt76<tm1a(KOMP)Wtsi>/Krt76<+> PMID:25340873
- Krtap17-1: Krtap17-1<tm1.1(KOMP)Vlcg>/Krtap17-1<tm1.1(KOMP)Vlcg>
- Lamtor5: Lamtor5<tm1b(EUCOMM)Hmgu>/Lamtor5<+>
- Lep: Lep<tm1b(EUCOMM)Hmgu>/Lep<tm1b(EUCOMM)Hmgu>
- Lrig2: Lrig2<tm1.1Hhed>/Lrig2<tm1.1Hhed> PMID:24023893
- Lrp4: Lrp4<dan>/Lrp4<dan> PMID:16517118
- Lrp6: Lrp6<Cd>/Lrp6<Cd>
- lt: lt/lt
- Lum: Lum<tm1Wwk>/Lum<tm1Wwk> PMID:10644720
- Maea (macrophage erythroblast attacher): Maea<tm1b(EUCOMM)Wtsi>/Maea<+>
- mc: mc/mc
- Mdp1: Mdp1<tm1.1(KOMP)Vlcg>/Mdp1<tm1.1(KOMP)Vlcg>
- Mogat1: Mogat1<em1(IMPC)Hmgu>/Mogat1<em1(IMPC)Hmgu>
- Mpzl3: Mpzl3<rc>/Mpzl3<rc> PMID:12514744; Mpzl3<ruf>/Mpzl3<ruf>
- Mroh4: Mroh4<tm1b(KOMP)Wtsi>/Mroh4<tm1b(KOMP)Wtsi>
- Nacc2: Nacc2<tm2b(EUCOMM)Wtsi>/Nacc2<tm2b(EUCOMM)Wtsi>
- Neurl2: Neurl2<tm1.1(KOMP)Vlcg>/Neurl2<tm1.1(KOMP)Vlcg>
- Neurod2: Neurod2<em1(IMPC)Hmgu>/Neurod2<+>; Neurod2<em1(IMPC)Hmgu>/Neurod2<em1(IMPC)Hmgu>
- Nsun2: Nsun2<tm1a(EUCOMM)Wtsi>/Nsun2<tm1a(EUCOMM)Wtsi> PMID:25340873
- Otc: Otc<spf>/Otc<spf>
- P4ha3: P4ha3<em1(IMPC)J>/P4ha3<em1(IMPC)J>
- Paf: Paf/Y PMID:2332613; Paf/Paf<+> PMID:2332613; Paf/Paf PMID:2332613
- Pdik1l: Pdik1l<em1(IMPC)Mbp>/Pdik1l<em1(IMPC)Mbp>
- Pgm1: Pgm1<em1(IMPC)J>/Pgm1<+>
- pk: pk/pk
- Pkp3: Pkp3<tm1.1Fvr>/Pkp3<+> PMID:18079750; Pkp3<tm1.1Fvr>/Pkp3<tm1.1Fvr> PMID:18079750
- Pla2g4e: Pla2g4e<tm2b(EUCOMM)Hmgu>/Pla2g4e<tm2b(EUCOMM)Hmgu>
- Plac8: Plac8<tm1b(EUCOMM)Hmgu>/Plac8<tm1b(EUCOMM)Hmgu>
- Plxnb3: Plxnb3<tm1a(KOMP)Wtsi>/Y
- Pom121: Pom121<tm1b(EUCOMM)Wtsi>/Pom121<+>
- Ppara: Ppara<tm1b(EUCOMM)Wtsi>/Ppara<tm1b(EUCOMM)Wtsi>
- Pptc7: Pptc7<tm1b(EUCOMM)Hmgu>/Pptc7<+>
- Prg2: Prg2<tm1b(EUCOMM)Hmgu>/Prg2<tm1b(EUCOMM)Hmgu>
- Prss8: Prss8<fr>/Prss8<fr>
- Ptpn6: Ptpn6<me-2J>/Ptpn6<me-2J> PMID:1184950
- Rab24 (RAB24, member RAS oncogene family): Rab24<tm1.1(KOMP)Wtsi>/Rab24<tm1.1(KOMP)Wtsi>
- Rap2b: Rap2b<tm1.1(KOMP)Vlcg>/Rap2b<tm1.1(KOMP)Vlcg>
- Rasal2: Rasal2<tm1a(EUCOMM)Wtsi>/Rasal2<tm1a(EUCOMM)Wtsi>
- Rhbdf2: Rhbdf2<em1(IMPC)Wtsi>/Rhbdf2<+>; Rhbdf2<em1(IMPC)Wtsi>/Rhbdf2<em1(IMPC)Wtsi>
- ro: ro/ro
- Rpl7l1: Rpl7l1<tm2b(EUCOMM)Hmgu>/Rpl7l1<+>
- Sack1h: Fam83h<em1(IMPC)Ccpcz>/Fam83h<em1(IMPC)Ccpcz>
- Sbk1: Sbk1<tm1b(EUCOMM)Wtsi>/Sbk1<+>
- Sbno1: Sbno1<tm1b(EUCOMM)Hmgu>/Sbno1<+>
- scb: scb/scb
- sch: sch/sch
- Scr: Scr/Scr<+>; Scr/Scr
- Sgk3: Sgk3<ypc>/Sgk3<ypc> PMID:15871460; Sgk3<fz-2J>/Sgk3<fz-2J>; Sgk3<fz-4J>/Sgk3<fz-4J>
- Sha: Sha/Sha<+>; Sha/Sha
- Sharpin: Sharpin<cpdm>/Sharpin<cpdm> PMID:8774148
- Slc35d1: Slc35d1<tm2b(EUCOMM)Hmgu>/Slc35d1<+>
- Slc44a1: Slc44a1<tm1b(EUCOMM)Hmgu>/Slc44a1<tm1b(EUCOMM)Hmgu>
- Slc46a1: Slc46a1<tm1b(KOMP)Mbp>/Slc46a1<+>
- Slc46a3: Slc46a3<tm1.1(KOMP)Vlcg>/Slc46a3<tm1.1(KOMP)Vlcg>
- Slc5a5: Slc5a5<tm1b(KOMP)Wtsi>/Slc5a5<tm1b(KOMP)Wtsi>
- Slc6a19: Slc6a19<bucp>/Slc6a19<bucp>; Slc6a19<bucp-2J>/Slc6a19<bucp-2J>
- Slc8b1: Slc8b1<em1(IMPC)J>/Slc8b1<em1(IMPC)J>
- Smarcb1: Smarcb1<tm1b(EUCOMM)Hmgu>/Smarcb1<+>
- Smoc2: Smoc2<tm1.1(KOMP)Vlcg>/Smoc2<tm1.1(KOMP)Vlcg>
- Snx15: Snx15<tm1.1(KOMP)Vlcg>/Snx15<tm1.1(KOMP)Vlcg>
- Sptssb: Sptssb<tm1b(KOMP)Mbp>/Sptssb<tm1b(KOMP)Mbp>
- St6galnac3: St6galnac3<em1(IMPC)J>/St6galnac3<em1(IMPC)J>
- Strg: Strg/Strg<+> PMID:10932191
- Stx19: Stx19<tm1.1(KOMP)Vlcg>/Stx19<tm1.1(KOMP)Vlcg>
- Tal1: Tal1<Hpt>/Tal1<+>; Tal1<Hpt>/Tal1<Hpt>
- Tcp11x2: Tcp11x2<em1(IMPC)Hmgu>/Y
- Tgfa: Tgfa<wa1>/Tgfa<wa1>
- thf: thf/thf PMID:5031320
- Timmdc1: Timmdc1<tm1b(EUCOMM)Wtsi>/Timmdc1<+>
- Tmem79: Tmem79<ma>/Tmem79<ma>; Tmem79<ma>/Tmem79<ma> PMID:24084074; Tmem79<tm1.1(KOMP)Wtsi>/Tmem79<tm1.1(KOMP)Wtsi>
- Tmprss6: Tmprss6<tm1b(EUCOMM)Wtsi>/Tmprss6<tm1b(EUCOMM)Wtsi>
- Trib1 (tribbles pseudokinase 1): Trib1<tm1b(KOMP)Wtsi>/Trib1<tm1b(KOMP)Wtsi>; Trib1<tm1b(KOMP)Wtsi>/Trib1<+>
- Tubb4b: Tubb4b<em1(IMPC)J>/Tubb4b<+>
- Tuft1: Tuft1<tm1a(KOMP)Wtsi>/Tuft1<tm1a(KOMP)Wtsi>
- Tyr: Tyr<c-h>/Tyr<c-h>; Tyr<c-h>/Tyr<c>
- Ube2b: Ube2b<tm1b(EUCOMM)Wtsi>/Ube2b<+>
- Usp19: Usp19<tm1b(EUCOMM)Hmgu>/Usp19<+>
- Vcpkmt: Vcpkmt<tm1.1(KOMP)Vlcg>/Vcpkmt<tm1.1(KOMP)Vlcg>
- Vdac3: Vdac3<em1(IMPC)Hmgu>/Vdac3<em1(IMPC)Hmgu>
- Ve: Ve/Ve<+>
- Vezt: Vezt<tm1b(EUCOMM)Hmgu>/Vezt<+>
- Vstm4: Vstm4<em1(IMPC)J>/Vstm4<em1(IMPC)J>
- Wf: Wf/Wf<+>; Wf/Wf
- Wfdc18: Wfdc18<tm1a(KOMP)Wtsi>/Wfdc18<tm1a(KOMP)Wtsi>
- Wnt3a: Wnt3a<em1(IMPC)Ccpcz>/Wnt3a<+>
- Ym: Ym/Ym<+>
- Zdhhc21: Zdhhc21<dep>/Zdhhc21<dep>; Zdhhc21<dep>/Zdhhc21<dep> PMID:19956733
- Zfp395: Zfp395<tm1b(EUCOMM)Wtsi>/Zfp395<tm1b(EUCOMM)Wtsi>
- Zfp831: Zfp831<tm1b(KOMP)Wtsi>/Zfp831<tm1b(KOMP)Wtsi>
- Znhit1: Znhit1<em1(IMPC)J>/Znhit1<+>

Identifier: MP:0001510
Synonyms: abnormal appearance of the fur
Parent terms: is a abnormal coat/ hair morphology
Child terms with annotated genes: waved hair (49); shiny fur (10); ruffled hair (31); disheveled coat (58); abnormal hair growth (306); abnormal hair texture (78); abnormal coat/hair pigmentation (618); greasy coat (26); plush coat (2); whorled hair (2); striated fur (17)
